GO term: response to mechanical stimulus
Species: Rattus norvegicus
Database: Gene Ontology annotations
Description: Any process that results in a change in state or activity of a cell or an organism (in terms of movement, secretion, enzyme production, gene expression, etc.) as a result of a mechanical stimulus.
Identifier: GO:0009612
Synonyms: mechanical stimulus response
Parent terms: is a response to external stimulus; is a response to abiotic stimulus
Child terms with annotated genes: mechanosensory behavior (22); response to auditory stimulus (61); response to muscle stretch (30); detection of mechanical stimulus (72); cellular response to mechanical stimulus (151); response to ultrasound (5)
Aspect: biological process
Evidence codes: IBA biological aspect of ancestor; IDA direct assay; IEA electronic annotation; IEP expression pattern; IMP mutant phenotype; ISO sequence orthology; ISS sequence or structural similarity

Genes annotated directly (119):
- Rps6kb1 (ribosomal protein S6 kinase B1): involved in, IEP PMID:17526558
- Acp5 (acid phosphatase 5, tartrate resistant): involved in, IEP PMID:20833686
- Sp7 (Sp7 transcription factor): involved in, IEP PMID:26617945
- Csf1 (colony stimulating factor 1): involved in, IEP PMID:20833686
- Ptch1 (patched 1): involved in, IEP PMID:16943241
- Bglap (bone gamma-carboxyglutamate protein): involved in, IEP PMID:19472893
- Slc6a9 (solute carrier family 6 member 9): involved in, IEP PMID:16864689
- Gdf5 (growth differentiation factor 5): involved in, IEP PMID:10404008
- Mmp3 (matrix metallopeptidase 3): involved in, IEP PMID:16140193
- Mapk9 (mitogen-activated protein kinase 9): involved in, IEP PMID:16041628
- Acta1 (actin, alpha 1, skeletal muscle): involved in, IEP PMID:12704188
- Ets1 (ETS proto-oncogene 1, transcription factor): involved in, IEP PMID:18272346
- Postn (periostin): involved in, IEP PMID:23453657
- Jun (Jun proto-oncogene, AP-1 transcription factor subunit): involved in, IEP PMID:15126239
- Bmp4 (bone morphogenetic protein 4): involved in, IEP PMID:10404008; IEP PMID:17272757
- Pparg (peroxisome proliferator-activated receptor gamma): involved in, IEP PMID:15572034
- Phgdh (phosphoglycerate dehydrogenase): involved in, IEP PMID:16864689
- Ccl2 (C-C motif chemokine ligand 2): involved in, IEP PMID:18606702
- Clcn6 (Cl-/H+ antiporter 6): involved in, IMP PMID:14562255
- Sun1 (Sad1 and UNC84 domain containing 1): involved in, IEP PMID:24036726
- Il6 (interleukin 6): involved in, IEP PMID:11834488
- Tnf (tumor necrosis factor): involved in, IEP PMID:11834488
- Mmp2 (matrix metallopeptidase 2): involved in, IDA PMID:15350851
- Enpp1 (ectonucleotide pyrophosphatase/phosphodiesterase 1): involved in, IEP PMID:26746151
- Hspa1b (heat shock protein family A (Hsp70) member 1B): involved in, IEP PMID:20809232
- Fosl1 (FOS like 1, AP-1 transcription factor subunit): involved in, IEP PMID:16373449
- Col3a1 (collagen type III alpha 1 chain): involved in, IEP PMID:20839322
- Mmp14 (matrix metallopeptidase 14): involved in, IEP PMID:15350851
- Tgfbr2 (transforming growth factor, beta receptor 2): involved in, IEP PMID:10432381
- Dcn (decorin): involved in, IEP PMID:16525834
- Lmna (lamin A/C): involved in, IEP PMID:24036726
- Hspa1a (heat shock protein family A (Hsp70) member 1A): involved in, IEP PMID:20809232
- Tnc (tenascin C): involved in, IEP PMID:19541731
- Rcan1 (regulator of calcineurin 1): involved in, IEP PMID:12124198
- Thbs1 (thrombospondin 1): involved in, IMP PMID:18772338
- Stat1 (signal transducer and activator of transcription 1): involved in, IDA PMID:15350851
- Endog (endonuclease G): involved in, IEP PMID:21540338
- Col1a1 (collagen type I alpha 1 chain): involved in, IEP PMID:11748224; IEP PMID:18988763
- Retn (resistin): involved in, IEP PMID:20310085
- Actb (actin, beta): involved in, IEP PMID:24780915
- Slc7a1 (solute carrier family 7 member 1): involved in, IEP PMID:16864689
- Bmp2 (bone morphogenetic protein 2): involved in, IEP PMID:10404008
- Igf1 (insulin-like growth factor 1): involved in, IEP PMID:11834488
- Rela (RELA proto-oncogene, NF-kB subunit): involved in, IEP PMID:17525357
- Cars1 (cysteinyl-tRNA synthetase 1): involved in, IEP PMID:16864689
- Mmp9 (matrix metallopeptidase 9): involved in, IEP PMID:17158349
- Il13 (interleukin 13): involved in, IEP PMID:18490768
- Cd36 (CD36 molecule): involved in, IMP PMID:18772338
- P2ry1 (purinergic receptor P2Y1): involved in, IMP PMID:14689471
- Grin2b (glutamate ionotropic receptor NMDA type subunit 2B): involved in, IEP PMID:19778590
- Cav1 (caveolin 1): involved in, IMP PMID:17446044
- Angpt2 (angiopoietin 2): involved in, IEP PMID:19012730
- Kcna5 (potassium voltage-gated channel subfamily A member 5): involved in, IEP PMID:17293496
- Cited2 (Cbp/p300 interacting transactivator with ED-rich tail 2): involved in, IEP PMID:20826544
- Psph (phosphoserine phosphatase): involved in, IEP PMID:16864689
- Psat1 (phosphoserine aminotransferase 1): involved in, IEP PMID:16864689
- Eif2ak2 (eukaryotic translation initiation factor 2-alpha kinase 2): involved in, IEP PMID:15781241
- Mapk8 (mitogen-activated protein kinase 8): involved in, IBA
- Mpo (myeloperoxidase): involved in, IEP PMID:9518261
- Ngf (nerve growth factor): involved in, IEP PMID:18981959
- Tnfrsf11a (TNF receptor superfamily member 11A): involved in, IEP PMID:20833686
- Oxt (oxytocin/neurophysin I prepropeptide): involved in, ISS
- Agt (angiotensinogen): involved in, IEP PMID:23855625
- Ihh (Indian hedgehog signaling molecule): involved in, IEP PMID:15111639
- Nos2 (nitric oxide synthase 2): involved in, IEP PMID:19329460; IEA
- Ptk2b (protein tyrosine kinase 2 beta): involved in, IEP PMID:15096502
- Src (SRC proto-oncogene, non-receptor tyrosine kinase): involved in, IEP PMID:15731459
- Fos (Fos proto-oncogene, AP-1 transcription factor subunit): involved in, IEP PMID:15126239
- Slc7a5 (solute carrier family 7 member 5): involved in, IEP PMID:16864689
- Capn2 (calpain 2): involved in, IEP PMID:17182728
- Csf1r (colony stimulating factor 1 receptor): involved in, IEP PMID:20833686; IEP PMID:27135205
- Actg1l1 (actin, gamma 1 like 1): involved in, IEP PMID:24780915
- Meis2 (Meis homeobox 2): involved in, IEP PMID:15660282
- Fosl2 (FOS like 2, AP-1 transcription factor subunit): involved in, IEP PMID:16373449
- Hif1a (hypoxia inducible factor 1 subunit alpha): involved in, IEP PMID:21106323
- Mgp (matrix Gla protein): involved in, IEP PMID:9718189
- Txnip (thioredoxin interacting protein): involved in, IEP PMID:12011048
- Cxcl12 (C-X-C motif chemokine ligand 12): involved in, IEP PMID:17145991
- Prkca (protein kinase C, alpha): involved in, IEP PMID:17487266
- Prkcd (protein kinase C, delta): involved in, IEP PMID:17487266
- Fosb (FosB proto-oncogene, AP-1 transcription factor subunit): involved in, IEP PMID:15126239
- Mif (macrophage migration inhibitory factor): involved in, IEP PMID:15886670
- Igfbp2 (insulin-like growth factor binding protein 2): involved in, IEP PMID:17308996
- Ccnb1 (cyclin B1): involved in, IEP PMID:15040886
- Map1b (microtubule-associated protein 1B): involved in, IEP PMID:10906717
- Actg1 (actin, gamma 1): involved in, IEP PMID:24780915
- Ctsb (cathepsin B): involved in, IEP PMID:17379854
- Smpd2 (sphingomyelin phosphodiesterase 2): involved in, IMP PMID:12473648
- Scnn1a (sodium channel epithelial 1 subunit alpha): involved in, IEP PMID:16864689
- Itgam (integrin subunit alpha M): involved in, IEP PMID:19457130
- Btg2 (BTG anti-proliferation factor 2): involved in, IEP PMID:15519684
- Acan (aggrecan): involved in, IEP PMID:19968598
- Nos3 (nitric oxide synthase 3): involved in, IEP PMID:19329460; IEA
- Ptk2 (protein tyrosine kinase 2): involved in, IEP PMID:18359002
- LOC134486712 (platelet glycoprotein 4-like): involved in, IMP PMID:18772338
- Col2a1 (collagen type II alpha 1 chain): involved in, IEP PMID:19242967
- Junb (JunB proto-oncogene, AP-1 transcription factor subunit): involved in, IEP PMID:15126239; IEP PMID:16373449
- Ankrd23 (ankyrin repeat domain 23): involved in, IEP PMID:14583192
- Kcnk2 (potassium two pore domain channel subfamily K member 2): involved in, IEP PMID:17828492
- Krt5 (keratin 5): involved in, ISS; IEA; ISO
- Dspp (dentin sialophosphoprotein): involved in, IEP PMID:22342686
- Mmp1 (matrix metallopeptidase 1): involved in, IEP PMID:21488874
- Cd36l1 (CD36 molecule like 1): involved in, IMP PMID:18772338
- Chi3l1 (chitinase 3 like 1): involved in, ISS; ISO
- Runx2 (RUNX family transcription factor 2): involved in, IEP PMID:26617945
- Mmp13 (matrix metallopeptidase 13): involved in, IEP PMID:15475197
- Asns (asparagine synthetase (glutamine-hydrolyzing)): involved in, IEP PMID:16864689
- Slc7a3 (solute carrier family 7 member 3): involved in, IEP PMID:16864689
- Reln (reelin): involved in, IEP PMID:19357777
- Stat4 (signal transducer and activator of transcription 4): involved in, IDA PMID:15350851
- Mbd2 (methyl-CpG binding domain protein 2): involved in, IEP PMID:25135974
- Myocd (myocardin): involved in, IEP PMID:23855625
- Gli2 (GLI family zinc finger 2): involved in, IEP PMID:16943241
- Timp3 (TIMP metallopeptidase inhibitor 3): involved in, IEP PMID:17717962
- Gata4 (GATA binding protein 4): involved in, IDA PMID:21084678
- Lck (LCK proto-oncogene, Src family tyrosine kinase): involved in, IMP PMID:19208792
- Rhoa (ras homolog family member A): involved in, IEP PMID:17456553
- F3 (coagulation factor III, tissue factor): involved in, IEP PMID:15293323
- Jund (JunD proto-oncogene, AP-1 transcription factor subunit): involved in, IEP PMID:16373449

Genes annotated directly: involved in, ISO (6):
- Atat1 (alpha tubulin acetyltransferase 1)
- Cntnap2 (contactin associated protein 2)
- Piezo2 (piezo-type mechanosensitive ion channel component 2)
- Ptger4 (prostaglandin E receptor 4)
- Scel (sciellin)
- Tuba1a (tubulin, alpha 1A)

Genes annotated directly: involved in, IEA (5):
Atp1a2, Bdkrb1, Ltbp1, Nos1, Ttc27

Genes annotated directly: involved in, IEA; ISO (5):
- Atr (ATR checkpoint kinase)
- Fbn1 (fibrillin 1)
- Lrp11 (LDL receptor related protein 11)
- Ppl (periplakin)
- Sost (sclerostin)

Genes annotated directly: acts upstream of or within, ISO (11):
- Asic2 (acid sensing ion channel subunit 2)
- P2rx3 (purinergic receptor P2X 3)
- P2rx7 (purinergic receptor P2X 7)
- Kcnq3 (potassium voltage-gated channel subfamily Q member 3)
- Col6a1 (collagen type VI alpha 1 chain)
- Asic3 (acid sensing ion channel subunit 3)
- Slco1b2 (solute carrier organic anion transporter family member 1B2)
- Arrdc2 (arrestin domain containing 2)
- Large1 (LARGE xylosyl- and glucuronyltransferase 1)
- Kcnq2 (potassium voltage-gated channel subfamily Q member 2)
- Arrdc3 (arrestin domain containing 3)

Further genes annotated to more specific terms (262):
Il1rl1, Slc8a1, Hdac7, Sftpa1, Gpi, Slc2a1, Pkd1l3, Cxcr4, Edn1, Fgf2, Bace1, Slc38a2, Il1b, Chrna9, Gabra1, Drd2, Cxcl10, Pkd2l2, Fadd, Hspb1, Pecam1, Casp3, Tnfsf14, Phactr1, Csrp3,
Tmc1, Erbb4, Adam17, Sftpc, Pkd2l1, Mir143, Atp2b2, Mir194-1, Itgb1, Neurog1, Map3k1, Mir410, Mir154, Casp8, Tlr4, Tifab, Mtpn, Atp8a2, Igf1r, Itgb3, Myod1, Calb1, Fas, Ttn, Pkd1l1,
Mir760, Gadd45a, Egfr, Tlr8, Cnn2, Strc, Hdac4, Tek, Tnfrsf8, Whrn, Myh4, Il13ra2, Nppa, Afap1, Mir194-2, Kiaa0319, Pdzd7, Myc, Hpn, Pkdrej, Mir652, Bmp6, Atp1a1, Bnip3, Rac1,
Casp2, Hsp90aa1, Slc26a5, Dmd, Ryr2, Kcnc1, Chrna10, Pkd1l2, Igf2, Jup, Wnt11, Mir26a1, Mir338, Gsn, Mir92a1, Pde2a, Shank3, Tcap, Cacnb3, Pcdh15, Pawr, Bag3, Fmr1, Tlr3, Casp1,
Nfkbia, Mir21, Mir125b1, Plec, Sox2, Kcnd2, Mir301a, Tmem150c, Casp8ap2, Gclc, Otof, Ang2, Tmc2, Kcnk4, Bcl10, Abl2, Adora1, Atoh7, Hdac3, Cycs, Nrxn2, Ano3, Xpc, Kcnj4, Tnfrsf10b,
Il33, Mir223, Tacr1, Mir92a2, Mir148b, Ntrk2, Gsr, Etv1, Mmp7, Oprk1, Mir15b, Erbb3, Chek1, Pjvk, Mdk, Htr2a, Ptprq, Slc9a1, Htt, Pax2, Cat, LOC100360522, Grin2a, Pik3ca, Ltbr,
Map2k4, Strbp, Tmem87a, Cyp11b2, Habp4, Ripor2, Arhgdia, Eng, Itga2, Entpd1, Nrg1, Rplp1, Ece1, Bad, Piezo1, Mir214, Kcnq1, Cradd, Tnfrsf1a, Pkd1, Il18, Mir665, Bdnf, Abhd12, Usp53,
Mkx, Dag1, Pdgfb, Kit, Nfkb1, F2, Nrxn1, Scn1a, Phf24, Kcnj2, Stra6, Ntrk1, Ercc8, Casp9, Serpine2, Mag, Mapk14, Erbb2, Gabra3, Entpd2, Ctnnb1, Map3k14, Htr7, Trpa1, Gad1,
Cav3, Foxp2, Sftpb, Aqp1, Gja1, Chrna5, Nppb, Rest, Ankrd2, Xpa, Got1, Gabrb3, Kcna1, Scn10a, Grm8, Ptn, Tlr5, Kiaa0319l, Sox9, Lhfpl5, Chuk, Bak1, Gfi1, Akt1, Scx,
Tlr7, Ucn, Col11a1, Mapk3, Gsk3b, Egr1, Raf1, Slitrk6, Cd40, Serpine1, Mir499a, Slc1a3, Ankrd1, Ddr2, Scn9a, Mir101-2, Vegfa, Myh9, Adgrv1, Ptpn11, Myd88, Map3k2, Ptgs2, Ednra, Irf1,
Mir125b2, Mkks, Mir208a, Fyn, F11r, Atp5mc3, Cyba, Slc12a2, Scn11a, Tmem120a, Gap43, Tgfb1
